Transcription factor: BPTF (bromodomain PHD finger transcription factor)
Species: Homo sapiens
Database: ChEA3 tissue library, skin
Content: genes co-expressed with the factor in samples of this tissue

Co-expressed genes (300):
KMT2A, UTRN, ANKRD17, NIPBL, PRRC2C, ASH1L, MYCBP2, KMT2C, EP300, AKAP13, CEP350, PHF3, DICER1, ZBTB37, NPIPB4, NSD1, ANKHD1, TAOK1, BAZ2B, MACF1, SMG1, AKAP9, SYNE2, NKTR, ANKRD12,
KAT6A, HERC1, CHD6, UBR5, TET2, NCOR1, N4BP2, DDX17, MLLT10, UBN2, REL, RBM33, PRR14L, TIGD1, RALGAPA1, RESF1, PCM1, FOXN3, TUT4, GOLGB1, TNRC6B, MPV17L, ITPR2, WDFY3, JMJD1C,
ATXN7, WNK1, HECTD4, NFAT5, TPR, CHD2, LRBA, POGZ, ATF7IP, BLTP1, BOD1L1, NOTCH2NLA, SETD5, QSER1, MED13, SMG1P1, MED13L, CGNL1, SETD2, ZNF462, VPS13D, BRD10, PREX2, AGO3, MTRNR2L1,
EPB41, HELZ, ANK3, SSH2, LRRC37A2, BRAF, HLA-DPB2, CLASP1, SECISBP2, GATAD2B, GTF2I, SPEN, LRRC37A4P, ARHGAP28, PHIP, SF3B1, MTRNR2L6, CECR7, BRWD1, GRK3, NCOA1, BDP1, PLXDC2, GIGYF2, DMTF1,
GAB1, MRTFB, NAIP, MGA, CCDC186, ELMO1, MDN1, PPP1R12B, CHD7, PRKX, GOLGA2P5, DIAPH2, ALMS1, LRCH3, ARID1B, STARD9, ZNF8, LNPEP, EPC1, USF3, NBPF19, EIF4EBP2, ARHGEF9, ZC3H6, KDM3A,
MTRNR2L8, CDK12, ZNF587, ARHGAP32, RFX7, HUWE1, RALGAPA2, SP1, ZNF43, ADCY2, IQGAP2, CEP68, POU2F1, USP34, KCNB1, NF1, SCAF11, SYNE1, ZNF638, TNRC6C, AIG1P1, CFLAR, IGFL4, RIF1, B4GALNT2,
ANKRD36, SON, SYNRG, FBXL20, SMG1P3, KIF1B, ELF2, ZNF107, ZNF280D, WDR7, TRIM33, SETX, ZNF493, CACNB4, TSHZ2, PBRM1, RABGAP1L, NCBP3, ZNF445, ATP6V0A2, PRDM2, SOS1, RP11-484L7.2, NCOA2, PRP4K,
MON2, CTD-2554C21.2, ZNF519, TNRC6A, PNISR, RC3H1, ZNF587B, SCAF8, BTAF1, SPG11, LDLRAD4, MPEG1, HELB, SBF2, PPARGC1B, ACOT11, TEX9, CDON, ATXN3, RAPGEF5, VPS13A, CENPC, ZZEF1, NPIPB5, RBM5,
ZNF141, VPS13C, CNOT1, METTL21AP1, ZNF460, PRSS48, MYO9A, TARBP1, ZNF562, PHF14, KIAA1328, SMAD2, ZNF518A, MDM4, MTHFD1P1, ARHGEF12, RP11-274B21.1, RBM28, ZNF506, BCAS3, APOL4, SENP6, KMT2D, ELK4, ZNF532,
PEAK1, DENND4C, POLR1HASP, ZNF609, RP11-1023L17.1, VSNL1, NR2C2, SFMBT2, METTL8, MYSM1, CRYBG3, PRKCH, CCDC125, USP9X, FKBP1AP2, WDFY2, DSC1, ZNF33A, CHD8, BIRC6, YLPM1, KATNAL2, HIVEP3, ABI2, ERVW-1,
ENOSF1, STOX2, FRYL, MBD5, TOP2B, PDE7A, IREB2, CHD9, RANBP2, MBNL3, RP11-155N3.4, FNBP4, LUC7L, MTRNR2L10, PARGP1, ZNF292, MTRNR2L11, ZNF207, PIKFYVE, HLA-DOA, HDAC4, CXADR, CEP192, VPS13B, PARP8,
PHACTR4, USP24, PIK3C2A, RASGRP1, STRBP, WDR26, KANSL1, HLA-DQA1, AC069063.1, DENND11, CCDC30, EHMT1, RP11-124L9.2, VAV3, SMCHD1, HMBOX1, ITSN2, PPP2R2B, ZNF91, ICE1, ZNF721, RBBP6, AC024560.3, GARRE1, DYRK1A
